Hs 294T
Homo sapiens, Enrichr library DepMap CRISPR GeneDependency CellLines 2023

Set type: genes whose CRISPR knockout reduces the fitness of a cancer cell line
Resource: https://depmap.org/

Genes (427):
INTS14, CACNB3, NDUFB6, NDUFS1, ZEB2, ST6GAL2, TRMT61A, SPIC, ATXN2, PIK3CB, MTMR6, ERAL1, PARN, ADSS2, IMPA2, CEP97, KIF2C, CFAP410, VOPP1, EP300, GNAQ, RAD51B, MBTPS2, CYB5B, OR4X1,
FAM110D, CA5A, CIT, PTBP1, PRUNE1, SDHAF2, FANCM, STN1, RELA, PPARGC1B, NDUFA1, SOX9, PRPF39, DET1, AASDHPPT, ZFR, KLHL11, CLCC1, PLA2G12A, SETD2, SOCS3, FKBP1A, CCNT1, ELOF1, GET1,
NME2, AHR, CIMAP3, PMVK, RNF31, ARPC2, TEN1, PTP4A2, TFAP4, CTC1, ITGAV, PDCL, TYRO3, GPI, DHX30, FASN, KMT2D, NDUFB8, CBLL1, GLRX5, ALX3, OR6C6, COX6C, SLC39A10, SINHCAF,
LCMT1, COX5B, NCKAP1, WDR83OS, PITRM1, CWC25, CLEC18B, VCL, DNLZ, RBM15, KRTAP4-3, LYSMD1, TM2D1, COQ2, XRCC4, MAP2K2, PDCD5, AHCYL1, ITGB5, SACS, ARPP19, GOLGA8N, HSD17B12, MRPS15, SPTSSA,
DPY30, AKIRIN1, MRE11, WAPL, NDUFB11, CHTF8, ADNP, ELOA, SETDB1, FBLIM1, MEN1, GATAD2A, KRTAP10-9, CYB561D1, KDM5A, MRPL16, FAM50A, UQCRB, PEAR1, PPP1CC, H2AC8, BRAF, KMT2A, PPA2, MSL1,
COXFA4, DENND2A, PRDM10, KIFBP, TSEN34, HIKESHI, ARHGEF5, CSH2, WASF2, ADAT2, DICER1, SETD1B, NR2C2AP, EMC2, PIGH, MTMR9, TLN1, MAF1, CD3D, DOLK, PAXIP1, LEMD2, KIF27, KDM8, PTP4A1,
AP3S1, COX4I1, DNAJC13, UPK1A, G3BP1, RICTOR, CASC3, DPM3, FBXO42, KCNA7, SACK1E, DPY19L2, H2AC7, SLC38A2, REV1, FPGS, H4C1, PRRC2A, IPPK, CCDC6, LGALS9, LMNA, PARS2, LRRC37A3, MICOS10,
TADA2B, EHMT2, TRMT6, IMMT, PTTG1, ODR4, PDCD6IP, RILP, NDUFA6, C1orf162, LLPH, ARL6IP6, SCAF11, MATN1, PPM1D, COASY, SFR1, MRPS6, MDC1, NPL, LENG1, MRPL51, COX18, MAPK1, HAPLN2,
FOXO3B, NUP188, TPRKB, GFM1, SDHB, NR0B2, DSCC1, PFAS, HOXD13, EGLN1, SLC25A38, H2BC3, QRICH1, ZNF593, PCNP, ATP5MG, FERMT2, ACSL3, PNKP, ATAD5, ZSWIM8, KIF2A, MED7, H2AC25, MRPL19,
SUPT20H, PHF12, COX6B1, UBIAD1, MRPS28, C3orf38, ISCA1, SLC25A5, CCND3, EMC1, AQP12B, GOLGA6B, EMC6, KIF18B, ATXN7L3, KIF14, MBNL1, CAD, AKR1B15, PALB2, SMS, SLC4A7, YTHDF2, CNTNAP3, IRAK1,
XAGE3, CTDNEP1, TUBD1, IL1R1, TRIM28, XRCC2, HMGN1, MORF4L1, MAP2K1, NAA35, FEM1B, ACD, KHSRP, METTL15, C17orf58, MCMBP, CEP131, TSPYL5, MTRF1L, SDHA, KAT7, ARNT, ANKRD49, POLG2, EMC4,
FZR1, ADRM1, TIPRL, PRCC, COP1, EGR2, ANKRD17, INHBE, OR8A1, MAP3K7, CPAMD8, STARD7, BAG6, UBE3D, IER3, UBE2H, SLC31A1, GET4, SREBF1, SIGLEC11, ATP5MC1, PDIA4, COA3, HNRNPA2B1, IDH3A,
MRPS35, EIF4H, MLX, PPM1G, VTI1B, NFRKB, ENO1, OST4, SNAP29, RNF168, CENPP, KIAA2013, MRPL17, CEBPB, MDM2, TEFM, RBM10, SDHAF1, TXNRD1, SCAF1, WARS2, S100A13, C9orf78, SCNM1, ELAVL1,
HNRNPR, UBE2J2, ZFP41, HSF1, UMPS, AGBL3, RFC1, SAR1A, CBX1, CNBP, STT3B, CYC1, GPBP1L1, IFITM2, WDR48, H3C11, SKIC2, PTK2, CSTF2, H3-4, MMGT1, OR4N2, KATNB1, PPP2R2A, SOX10,
MRPS25, MRPL28, POTEH, RMI2, H1-2, NSMCE1, AQP7, EMSY, CXCL1, TMEM41B, FUS, SHLD2, CCNB1IP1, CERS2, METTL17, TXNDC9, CHD1, CIP2A, CDK6, ZFX, LST1, PIAS1, PSME3, CUL2, CBFB,
CHCHD3, MED10, DUOX2, PGM3, MRPL58, CCDC142, TMEM140, ADAT3, PI4KB, KLF7, RPRD1B, CDS2, MRPL9, SCG5, NDUFA2, GTF3C6, TRAF6, DNAJB12, TRAF7, FAR2, DSTN, CTRB2, WDTC1, MAPKAP1, MYD88,
UNC50, MTHFD1, MYG1, DCAF15, CHTOP, NCDN, NDUFA9, GTPBP8, SREK1, VPS26A, TUBE1, FH, NDUFA13, DDX1, NOA1, ZFAND3, GAB2, NGLY1, USP17L10, NDUFB4, TMSB10, PRDX2, UBN2, TM2D2, TWNK,
MRPL24, METTL5
